# KLF1 (KLF transcription factor 1)

Organism: Homo sapiens
Source: ChEA3, Enrichr query co-occurrence library
Content: the 300 genes that most often appear with the factor in gene lists submitted for enrichment analysis

Co-occurring genes (299):
GATA1, ANK1, ALAS2, SLC4A1, NFE2, RHAG, TAL1, CA1, BLVRB, GFI1B, KEL, HEMGN, HMBS, SNCA, CA2, DLEC1, EGR1, GYPA, FECH, XK, BHLHE40, EPOR, TENT5C, PLPPR3, SPTA1,
LYL1, SLC25A37, AURKB, E2F2, FOS, JUNB, ERMAP, HECA, PRDX2, TRIM10, GYPC, SLC38A5, CPOX, ICAM4, TFRC, TINAGL1, TMCC2, EPB42, LCN2, MYC, SELENBP1, LMO2, CTSE, GMPR, JUN,
CD36, S100A9, RRM2, CDKN1A, DMTN, AHSP, GATA2, ADD2, SLC14A1, S100A8, AQP1, TMOD1, CPA4, SPTB, SLC7A5, TFR2, MYL4, NCOA3, RSAD2, GLRX5, ITGA2B, BIRC5, DDIT4, ITM2C, RHD,
MYB, TESC, TRIM58, PTP4A3, APOE, RBM38, PDZK1IP1, HOOK2, UROD, MPO, LGALS3, SLC25A39, HOOK1, BPGM, FANCA, SLC6A9, TK1, KLF2, NFIX, PKLR, LMNA, FOXO3, SLC40A1, PRTN3, KLF4,
CTDSP2, CXCL10, DUSP12, ELANE, GDF15, SPI1, PF4, HBQ1, MXI1, LONP1, TGM2, TXNIP, ASNS, BCL2L1, CREG1, ID2, HBD, S100A6, EFNA2, SLC43A1, TLCD4, ALAD, ISG20, PPP1R15A, ATF3,
TOP2A, CAT, PLEK2, NAPSA, ATP1B2, BTG2, LRIG1, MFSD2B, KCNH2, HES6, FOSB, CCND1, BSG, PLEK, MKI67, CCNB1, UCP2, TSPAN33, MRPS12, MT2A, H1-2, CTSG, CELSR1, ALDH1A1, CDK1,
ZBTB16, HAGH, CEBPB, SOX6, IER2, LTF, LGALS1, SLC2A1, MIMS2, FAM117A, CMPK2, TSPO2, GADD45A, CEBPA, HMGB2, UBE2C, DDR2, MYBL2, TNS1, NFIA, HBB, YBX3, ZFPM1, SOAT2, CEBPD,
MMP9, IKZF1, SMOX, RGS18, IL1B, STOM, PKN1, ID1, SLC22A4, MAFB, CCNA2, RGS10, LRG1, YPEL4, UBE2L6, IRF8, YBX1, TYROBP, CSF2RB, UBAC1, IFITM3, MGST3, GPX1, IRF7, PRKAR2B,
STAT1, CDC20, ABCB1, RAB3IL1, TUBB2A, MLF2, CXCR4, ZFP36, CST7, MCM5, IFIT3, S100A4, GPR146, E2F8, ZFP36L2, ALOX5AP, FZR1, MCM6, DNPEP, MELTF, RUNX1, RGCC, EGR2, ITGB3, THBS1,
JUND, NR5A1, PPBP, VWF, IRF1, RFESD, ISG15, KIF20B, HEBP1, DDIT3, SPARC, GADD45G, PBK, FHL2, TUBA4A, DUSP6, MRPS7, MS4A3, LGALS13, MTHFD2, TRAF3, CITED4, CORO1A, UROS, PDPK1,
SLPI, SGK1, ARL4A, SLC29A1, FTH1, CHAMP1, SLC25A21, OPTN, FKBP5, CD14, HHAT, FBXO7, KLF10, PRNP, E2F1, ACHE, MYH10, BCL6, FN3K, FCER1A, STAT5A, SERPINE2, MAFF, MCM7, TPM1,
CCNB2, CD74, BCL3, CBFA2T3, POLR1B, TRIB2, BNIP3L, NR4A2, MRTFA, ABCG2, ITGB2, MYCN, TNFAIP2, TSPAN32, STAT3, HSPB1, F2R, ACKR1, VIM, LEF1, MGLL, PXDN, HMOX1, TMEM14C
